# ZNF383 (zinc finger protein 383)

Organism: Homo sapiens
Source: ChEA3 tissue library, osteoblast
Content: genes co-expressed with the factor in samples of this tissue

Co-expressed genes (300):
KLRD1, ZNF891, TOGARAM2, NOPCHAP1, MYO15A, FAM228B, MYLK3, HNRNPA1P54, SLFN12L, PPP5D1P, CCDC122, CFAP221, NIBAN3, OLA1P3, RP11-169L17.3, ZNF26, SLC14A2, MCF2L2, ZNF382, WDPCP, ATXN3, PTPN7, RPAP2, HLA-DQA1, NUGGC,
KIR3DX1, OPHN1, SSTR2, MGAT4C, IYD, FRK, ATP9B, EPPIN, C12orf60, IKZF3, CCDC125, SCIMP, SLC35E3, LIN28A, IGHVII-20-3, SLC27A5, ZBTB8B, NPFFR1, ZNF554, REDIC1, AL023806.1, KIAA2012, CYP4F8, ABHD12B, ASB3,
RDH16, MIPOL1, DPY19L2P2, CCDC30, UNC80, RP11-10O17.1, SPN, TNFRSF9, PCDHA4, HCAR1, GRAMD4P3, STK33, ATP10B, HTN3, SACK1F, AGBL1, MACC1, CHRNA7, FAM221A, KIAA1328, VWA5B1, SLC24A4, GALR1, SAG, GLIPR1L2,
ADGRF1, HELB, CFAP107, ORC4, GADL1, CYP3A5, RP11-307A17.2, TMEM212, ZC3H11D, RP11-153M7.3, NWD1, RP11-308D16.2, MUC5B, RP11-719K4.7, MOGAT3, CYP1A2, SLC25A45, NOS1, RP11-188P8.3, REL, KPNA5, RP11-111M22.2, RPL21P122, ZNF774, OPRD1,
ZNF766, LINC02898, TPH2, LY9, SLC11A1, SRGAP3, SIDT1, GAB2, AKR1B15, TMEM182, MTO1, AL049794.1, RP11-153I24.5, CFAP54, CA5A, PGPEP1, FCAR, MTRFR, FAM135B, ZC3H12D, RPS6KA5, PLIN5, AP005901.1, NCKAP1L, HP,
RP1-76C18.1, FAM241A, ALOX12P2, PCBD2, CYSLTR1, CFAP92, GFI1B, RP5-1000K24.2, SLC16A10, PLEKHD1, ZNF19, LRRC74B, MROH7, PRDM7, ZNF713, NCMAP, TMPRSS4, KCNJ5, ZNF483, ADGRD2, SULT1B1, HAMP, SH2D3A, SLC28A2, LRRC57,
C4orf36, IGSF6, LST1, PDE6A, DCDC1, ACOXL, CCR4, ZNF665, AC073065.3, MRPS17P1, A2ML1, CFAP74, POU2AF1, ZIK1P1, KLHL6, NPAP1, METTL8, C4BPB, YWHAQP5, RP11-526A4.1, RP11-346C16.6, LYPD5, RP11-221H10.1, KRT18P1, RASEF,
ITK, MYH7B, HTN1, CNDP1, IL12RB1, SLC3A1, ASTN2, XKR4, ZKSCAN3, RP11-536C10.3, ZNF670-ZNF695, NLRC3, GUSBP3, FSIP2, LRTOMT, ANKLE1, ZNF506, SEC14L6, ADIPOQ, ALDH8A1, RP11-398A8.1, TVP23A, MTURN, SPINK9, LAIR1,
AP4S1, ADGRV1, GRHL2, CRX, RNFT2, RNF125, PYHIN1, KLB, CFAP251, RP11-124D2.7, SLC9A4, STRC, TTC6, NMNAT1, GNRHR2, CYB5R5, KIF6, HERC2P5, PIGR, ACKR2, HYKK, CALB1, GRIN2B, CFAP97D1, TMEM266,
NANOG, FTO, SYTL1, CABP4, ZNF850, E2F3P2, GBP4, RP4-701O16.5, CRIPTO, MEFV, CTC-281F24.3, ZNF556, TCF23, SV2B, HERC2P8, TMPRSS3, YBX1P7, CDH7, ZNF835, TRAK2, HBG2, AL645728.1, SLC44A3-AS1, TCEANC2, DNAH2,
ATP1A4, RGR, FCRL2, CACNG8, RSU1P2, GCNT3, TCEANC, RP11-74M13.4, USHBP1, CATSPERG, GYG2P1, DNAAF1, TMEM105, TTYH1, MTFMT, C15orf40, STUM, IL40, LRRC69, GSTO2, CASP16P, RIC3, AL596220.1, LRMDA, ACSM2A,
SVOP, HMGB3P18, IGHVII-30-43, POTEC, IBA57, DOCK8, PRSS27, SPP2, ABHD1, MORC4, KCNG4, ACBD7, BTNL9, CEACAM22P, HBM, MORN3, AL353898.1, HMGB1P39, REXO1L1P, SLC4A5, SPATS1, TCEAL4P1, BMS1P17, AC110926.4, VAV1
